# MAP3K12 (mitogen-activated protein kinase kinase kinase 12)

Organism: Homo sapiens
Source: KEA3, mentha library
Content: binding partners from mentha

Interacting proteins (14):
HSP90AA1 MAPK8IP2 ELAVL1 RPL18A FRA10AC1 EGFR RGS1 MAP2K7 MAPK6 TSC22D1 MAPK8IP1 FTL HSP90AB1 MBIP
